syndactyly type 3
Homo sapiens, GenCC gene-disease validity submissions

Identifier: MONDO:0008514

Genes (1):
- GJA1 (gap junction protein alpha 1): limited (autosomal dominant, Ambry Genetics); limited (unknown, Labcorp Genetics (formerly Invitae)) PMID:27241686; supportive (autosomal dominant, Orphanet) PMID:12457340 PMID:14729836
